spermatogonium
Mus musculus, Alliance of Genome Resources curated wild-type expression

Identifier: EMAPA:31482
Parent terms: is a germ cell of testis; part of seminiferous tubule
Aspect: anatomical structure

Genes expressed here (155):
- 1700013H16Rik: (TS28, RNA in situ) PMID:21451147; (TS28, immunohistochemistry) PMID:21451147
- 1700028K03Rik: (TS28, western) PMID:30949703
- Acox3: (TS28, RNA in situ) PMID:12051830
- Actb: (TS28, RNA in situ) PMID:29042633
- Acvr2b: (TS28, RNA in situ) PMID:7748787
- Arf6: (TS28, RNA in situ) PMID:21069828
- Arl4a: (TS28, RNA in situ) PMID:10980193
- Aspm: (TS28, RNA in situ) PMID:12351193
- Atf7ip2 (activating transcription factor 7 interacting protein 2): (TS28, RNA in situ) PMID:16850184
- Atxn3: (TS28, immunohistochemistry) PMID:15233999
- Atxn7: (TS28, immunohistochemistry) PMID:12039035
- Aven: (TS28, RNA in situ) PMID:12971998
- Aym1: (TS28, immunohistochemistry) PMID:15531368
- Bhlhe41: (TS28, immunohistochemistry) PMID:30988352
- Bnc1: (TS27, immunohistochemistry) PMID:26923665; (TS28, immunohistochemistry) PMID:26923665
- Brd2: (TS28, RNA in situ) PMID:9811568
- Btbd18: (TS28, RT-PCR) PMID:28292424
- Cacna1h: (TS28, RNA in situ) PMID:12060068
- Canx (calnexin): (TS28, immunohistochemistry) PMID:17456771
- Carm1: (TS28, immunohistochemistry) PMID:29659998
- Catsper1au: (TS28, RNA in situ) PMID:29042633
- Ccna2: (TS28, RNA in situ) PMID:28380054; (TS28, immunohistochemistry) PMID:29087293; 1 more
- Cd2ap: (TS28, immunohistochemistry) PMID:18177421
- Cdca8: (TS28, knock-in reporter) PMID:18337066
- Cdh1: (TS28, immunohistochemistry) PMID:19014927
- Cdkn2a: (TS28, knock-in reporter) PMID:19339492; (TS28, immunohistochemistry) PMID:19339492
- Celf1: (TS28, immunohistochemistry) PMID:17130239; (TS28, knock-in reporter) PMID:17130239
- Cep164: (TS28, knock-in reporter) PMID:31990917
- Chtf18: (TS28, immunohistochemistry) PMID:18250106
- Ciz1: (TS28, immunohistochemistry) PMID:22366453
- Cracd: (TS28, RNA in situ) PMID:31234534
- Cst9: (TS28, RNA in situ) PMID:10707901
- Cxxc1: (TS28, immunohistochemistry) PMID:32094118
- Dazl: (TS27, immunohistochemistry) PMID:35772791; (TS28, immunohistochemistry) PMID:31234534; 2 more
- Ddx4: (TS28, immunohistochemistry) PMID:33219327; (TS28, immunohistochemistry) PMID:30951587; 1 more
- Dkkl1: (TS28, RNA in situ) PMID:10570958
- Dmrt1: (TS28, RNA in situ) PMID:10640721
- Dmrtc2: (TS28, RNA in situ) PMID:18391541
- Dnmt1: (TS28, immunohistochemistry) PMID:9449671; (TS28, immunohistochemistry) PMID:15533817; 1 more
- Dnmt3a (DNA methyltransferase 3A): (TS28, immunohistochemistry) PMID:15533817
- Dnmt3b: (TS28, immunohistochemistry) PMID:15533817
- Dpep3: (TS28, immunohistochemistry) PMID:21724266
- Ehd1: (TS28, immunohistochemistry) PMID:10395801
- Ehmt2: (TS28, immunohistochemistry) PMID:17599069
- Emg1: (TS28, RNA in situ) PMID:20858271
- Esco2: (TS28, RNA in situ) PMID:20826732
- Ezh1: (TS28, RNA in situ) PMID:28254491
- Fzd9: (TS28, northern) PMID:10198163
- Gaa: (TS28, RNA in situ) PMID:10233847
- Gcna: (TS28, immunohistochemistry) PMID:18423593; (TS28, immunohistochemistry) PMID:8200475; 4 more
- Gfra1: (TS28, immunohistochemistry) PMID:19818747; (TS28, immunohistochemistry) PMID:30988352; 3 more
- Gins1: (TS28, immunohistochemistry) PMID:16287864
- Gli1: (TS28, RNA in situ) PMID:16958114
- Gli2: (TS28, RNA in situ) PMID:16958114
- Gli3: (TS28, RNA in situ) PMID:16958114
- Gtsf1: (TS28, immunohistochemistry) PMID:18706558
- Hif1a: (TS28, immunohistochemistry) PMID:27148974
- Hsp90aa1: (TS28, immunohistochemistry) PMID:13129914
- Igf2bp1 (insulin-like growth factor 2 mRNA binding protein 1): (TS28, immunohistochemistry) PMID:16049158
- Igf2bp3: (TS28, immunohistochemistry) PMID:16049158
- Ilf2: (TS28, immunohistochemistry) PMID:11804788
- Ipo11 (importin 11): (TS28, knock-in reporter) PMID:32218703
- Kctd13: (TS28, immunohistochemistry) PMID:36196997
- Kit: (TS28, immunohistochemistry) PMID:17599069; (TS28, immunohistochemistry) PMID:19014927; 2 more
- Kiz: (TS28, immunohistochemistry) PMID:18423593
- Kpna2: (TS28, RNA in situ)
- Kpna3: (TS28, immunohistochemistry) PMID:17654710
- Kpnb1: (TS28, immunohistochemistry) PMID:17654710
- Limk1: (TS28, immunohistochemistry) PMID:16399995
- Lin28a (lin-28 homolog A): (TS28, immunohistochemistry) PMID:32094118
- Lmo4: (TS28, immunohistochemistry) PMID:15805422
- Lrp4: (TS27, RNA in situ) PMID:16434236; (TS28, RNA in situ) PMID:16434236
- Mad2l2: (TS28, immunohistochemistry) PMID:23463509
- Mageb4: (TS28, immunohistochemistry) PMID:10706124
- Mast4 (microtubule associated serine/threonine kinase family member 4): (TS28, RNA in situ) PMID:33219327; (TS28, immunohistochemistry) PMID:33219327
- Melk: (TS28, RNA in situ) PMID:10417823
- Mocs2: (TS28, knock-in reporter) PMID:27138983
- Msi1: (TS28, RT-PCR) PMID:24671879; (TS27, immunohistochemistry) PMID:24671879; 1 more
- Msi2: (TS28, RT-PCR) PMID:24671879
- Mthfr: (TS27, immunohistochemistry) PMID:24048573
- Mybl1: (TS28, RNA in situ) PMID:8808690
- Mybl2: (TS28, RNA in situ) PMID:8808690
- Nanos2: (TS28, knock-in reporter) PMID:16806845; (TS28, immunohistochemistry) PMID:19818747; 1 more
- Nanos3: (TS28, immunohistochemistry) PMID:19818747
- Ncoa4: (TS28, immunohistochemistry) PMID:20354146
- Neat1: (TS28, RNA in situ) PMID:31299635
- Nol6: (TS28, immunohistochemistry) PMID:11895476
- Nr6a1: (TS28, immunohistochemistry) PMID:19164181
- Nusap1: (TS28, immunohistochemistry) PMID:20807801
- Pabpc1: (TS28, immunohistochemistry) PMID:30302808
- Pcna: (TS28, immunohistochemistry) PMID:28254491
- Pdcd10: (TS28, immunohistochemistry) PMID:26386873
- Pde11a: (TS28, immunohistochemistry) PMID:33127481
- Phf6: (TS28, immunohistochemistry) PMID:17698420
- Piwil2: (TS28, RNA in situ) PMID:11578866; (TS28, immunohistochemistry) PMID:19114715
- Pld3: (TS28, RNA in situ) PMID:12051830
- Plvap: (TS28, knock-in reporter) PMID:34686326; (TS28, immunohistochemistry) PMID:34686326
- Pomt1: (TS28, immunohistochemistry) PMID:17456771; (TS28, RNA in situ) PMID:17456771
- Pou5f1 (POU domain, class 5, transcription factor 1): (TS27, immunohistochemistry) PMID:9507072; (TS28, immunohistochemistry) PMID:9507072
- Pspc1: (TS27, immunohistochemistry) PMID:31299635; (TS28, immunohistochemistry) PMID:31299635
- Ptch2: (TS28, RNA in situ) PMID:16958114
- Ptpn23: (TS28, RNA in situ) PMID:12051830
- Rad51: (TS28, RNA in situ) PMID:8602360
- Rbm11: (TS28, RT-PCR) PMID:21984414
- Ret: (TS27, RNA in situ) PMID:28341395
- Rhox13: (TS28, immunohistochemistry) PMID:18675325; (TS28, immunohistochemistry) PMID:22190708; 1 more
- Rpusd4 (RNA pseudouridylate synthase domain containing 4): (TS28, RNA in situ)
- Rybp: (TS28, immunohistochemistry) PMID:26110923
- Sall4: (TS28, immunohistochemistry) PMID:22572102; (TS27, immunohistochemistry) PMID:22572102
- Scara5: (TS27, RNA in situ) PMID:16245330; (TS28, RNA in situ) PMID:16245330
- Scn11a: (TS28, RNA in situ) PMID:10623609
- Scpep1: (TS28, immunohistochemistry) PMID:16461364
- Setdb2: (TS28, RNA in situ) PMID:20826732
- Sfpq (splicing factor proline/glutamine rich (polypyrimidine tract binding protein associated)): (TS28, immunohistochemistry) PMID:31299635
- Sh3gl2: (TS28, RNA in situ) PMID:10816441
- Sh3gl3: (TS28, RNA in situ) PMID:10816441
- Sirt1: (TS28, immunohistochemistry) PMID:21054562; (TS27, immunohistochemistry) PMID:21054562
- Smarca5: (TS28, RNA in situ) PMID:11359880
- Smo: (TS28, RNA in situ) PMID:16958114
- Socs7: (TS28, RNA in situ) PMID:15494444
- Sohlh1: (TS28, immunohistochemistry) PMID:16564520; (TS28, immunohistochemistry) PMID:21079677
- Sohlh2: (TS28, immunohistochemistry) PMID:19014927; (TS28, immunohistochemistry) PMID:16564520; 1 more
- Sox3: (TS28, immunohistochemistry) PMID:34686326
- Sox30: (TS28, immunohistochemistry) PMID:24810894
- Spata6: (TS28, RNA in situ) PMID:12771232
- Spi1: (TS28, immunohistochemistry) PMID:17913791
- Srsf10: (TS28, western) PMID:17427975; (TS28, immunohistochemistry) PMID:17427975
- Stk33: (TS28, RNA in situ) PMID:16176263
- Stk35: (TS28, RNA in situ) PMID:29970477
- Stk36: (TS28, RNA in situ) PMID:16958114
- Stra8: (TS28, immunohistochemistry) PMID:19805549; (TS28, immunohistochemistry) PMID:28380054; 2 more
- Sufu: (TS28, RNA in situ) PMID:16958114
- Suv39h1: (TS28, RNA in situ) PMID:11094092
- Suv39h2: (TS28, RNA in situ) PMID:11094092; (TS28, immunohistochemistry) PMID:11094092
- T: (TS28, knock-in reporter) PMID:34686326
- Tdrd1: (TS28, immunohistochemistry) PMID:17141210
- Tdrd5: (TS28, RNA in situ)
- Tdrd7 (tudor domain containing 7): (TS28, immunohistochemistry) PMID:17141210
- Tex9: (TS28, RNA in situ) PMID:9388464
- Tfcp2: (TS28, immunohistochemistry) PMID:27612612
- Tgfbr3: (TS27, immunohistochemistry) PMID:18236212; (TS28, immunohistochemistry) PMID:18236212
- Timeless: (TS28, RNA in situ) PMID:10963667
- Trim24: (TS28, immunohistochemistry) PMID:10525195
- Trim60: (TS28, immunohistochemistry) PMID:21909995
- Trip13: (TS28, immunohistochemistry) PMID:17696610
- Trp63: (TS28, immunohistochemistry) PMID:15922574
- Uba6: (TS28, RNA in situ) PMID:20826732; (TS28, immunohistochemistry) PMID:20826732
- Usp2: (TS28, immunohistochemistry) PMID:14686789
- Wnk1: (TS28, RNA in situ) PMID:23451271
- Wsb2: (TS28, immunohistochemistry) PMID:17504919; (TS28, RNA in situ) PMID:17504919
- Xist: (TS28, RT-PCR) PMID:7999045
- Yy1: (TS28, immunohistochemistry) PMID:27612612
- Zbtb16: (TS28, immunohistochemistry) PMID:17599069; (TS28, immunohistochemistry) PMID:33219327; 11 more
- Zfp40: (TS28, RNA in situ) PMID:8432396
- Zmiz2: (TS28, immunohistochemistry) PMID:19931425
